regulation of intrinsic apoptotic signaling pathway (GO:2001242)
Danio rerio, FishEnrichr library GO Biological Process 2018

Set type: genes annotated to a Gene Ontology biological process

Genes (12):
- bcl2a (BCL2 apoptosis regulator a)
- bcl2b (BCL2 apoptosis regulator b)
- bcl2l1 (BCL2 like 1)
- cyld (CYLD lysine 63 deubiquitinase)
- mcl1a (MCL1 apoptosis regulator, BCL2 family member a)
- mcl1b (MCL1 apoptosis regulator, BCL2 family member b)
- p4hb (prolyl 4-hydroxylase, beta polypeptide)
- pdia2 (protein disulfide isomerase family A, member 2)
- pin1 (peptidylprolyl cis/trans isomerase, NIMA-interacting 1)
- ppifb (peptidylprolyl isomerase Fb)
- src (SRC proto-oncogene, non-receptor tyrosine kinase)
- zgc:136472 (zgc:136472)
